# negative regulation of transcription initiation by RNA polymerase II

Organism: Macaca mulatta
Source: Gene Ontology annotations
Aspect: biological process
Evidence codes: IBA biological aspect of ancestor; IEA electronic annotation

Any process that decreases the rate, frequency or extent of a process involved in starting transcription from an RNA polymerase II promoter.

Genes annotated directly (1):
- ZNF451 (zinc finger protein 451): involved in, IBA; IEA

Genes annotated directly: involved in, IEA (6):
NCOR2, SIN3B, SIN3A, HEY2, NCOR1, MYC

Further genes annotated to more specific terms (1):
- THRA (thyroid hormone receptor alpha)

Identifier: GO:0060633
Synonyms: negative regulation of transcription initiation from RNA polymerase II promoter
Parent terms: is a negative regulation of transcription by RNA polymerase II; is a regulation of transcription initiation by RNA polymerase II; is a negative regulation of DNA-templated transcription initiation
Regulates: negatively regulates transcription initiation at RNA polymerase II promoter
Child terms with annotated genes: negative regulation of RNA polymerase II transcription preinitiation complex assembly (1)
